# regulation of melanocyte differentiation

Organism: Danio rerio
Source: ZFIN single-gene phenotypes, by affected structure or process
Aspect: biological process

Any process that modulates the frequency, rate or extent of melanocyte differentiation.

Genes whose perturbation gives this phenotype (1):
- alx4a (ALX homeobox 4a): (decreased process quality) alx4a<j322b/j322b> ZDB-PUB-211006-1; (decreased process quality) alx4a<j320/j320> ZDB-PUB-211006-1; (decreased process quality) alx4a<j325a/j325a> ZDB-PUB-211006-1; 8 more

Identifier: GO:0045634
Synonyms: regulation of melanophore differentiation
Parent terms: is a regulation of pigment cell differentiation
Regulates: regulates melanocyte differentiation
